Organism: Mus musculus
Source: miEAA, GO Annotations indirect mature

microRNAs (93):
mmu-miR-15a-5p mmu-miR-297c-5p mmu-miR-155-5p mmu-miR-717 mmu-miR-142a-5p mmu-miR-466p-5p mmu-miR-665-3p mmu-miR-335-3p mmu-miR-101b-3p mmu-miR-3105-3p mmu-miR-1933-3p mmu-miR-741-3p mmu-miR-3082-5p mmu-miR-129-5p mmu-miR-324-3p mmu-miR-675-3p mmu-let-7b-5p mmu-miR-451a mmu-miR-466d-5p mmu-miR-3098-3p mmu-miR-3097-3p mmu-miR-138-5p mmu-miR-29b-3p mmu-miR-23a-3p mmu-miR-3473a
mmu-miR-181a-5p mmu-miR-434-3p mmu-miR-124-3p mmu-miR-466e-5p mmu-miR-511-3p mmu-miR-335-5p mmu-miR-345-3p mmu-miR-27a-3p mmu-miR-804 mmu-miR-298-5p mmu-miR-9-5p mmu-miR-669f-3p mmu-miR-22-3p mmu-miR-350-3p mmu-miR-125b-5p mmu-miR-195a-5p mmu-miR-185-5p mmu-miR-181b-5p mmu-miR-363-5p mmu-miR-466a-5p mmu-miR-126a-5p mmu-miR-146b-5p mmu-miR-369-5p mmu-miR-503-5p mmu-miR-1195
mmu-miR-297a-5p mmu-miR-30e-5p mmu-miR-466k mmu-miR-5135 mmu-miR-211-5p mmu-miR-497a-5p mmu-miR-93-5p mmu-miR-425-5p mmu-miR-709 mmu-miR-27a-5p mmu-miR-1943-5p mmu-miR-210-3p mmu-miR-340-5p mmu-miR-17-5p mmu-miR-3089-5p mmu-miR-692 mmu-miR-200a-3p mmu-miR-301b-3p mmu-miR-882 mmu-miR-217-5p mmu-miR-7b-5p mmu-miR-16-5p mmu-miR-466i-5p mmu-miR-34b-5p mmu-miR-199a-5p
mmu-miR-5119 mmu-miR-362-5p mmu-miR-876-5p mmu-miR-429-3p mmu-miR-466l-5p mmu-miR-204-5p mmu-miR-216b-5p mmu-miR-1187 mmu-miR-1199-5p mmu-miR-144-3p mmu-miR-875-5p mmu-miR-291b-3p mmu-miR-34a-5p mmu-miR-186-5p mmu-miR-139-5p mmu-miR-1904 mmu-miR-297b-5p mmu-miR-449a-5p

microRNA set: cellular response to glucose starvation (GO:0042149)
